# GOBP_RRNA_TRANSCRIPTION

Organism: Mus musculus
Source: MSigDB 2026.2.Mm, GO biological process

rRNA transcription

Members (39):
- Bpifb4 (BPI fold containing family B, member 4)
- Mtor (mechanistic target of rapamycin kinase)
- Trp53 (transformation related protein 53)
- Tcof1 (treacle ribosome biogenesis factor 1)
- Nop53 (NOP53 ribosome biogenesis factor)
- Ncl
- Ddx11 (DEAD/H box helicase 11)
- Ippk (inositol 1,3,4,5,6-pentakisphosphate 2-kinase)
- Top1 (topoisomerase (DNA) I)
- Ang (angiogenin, ribonuclease, RNase A family, 5)
- Ang5 (angiogenin, ribonuclease A family, member 5)
- Npm3 (nucleoplasmin 3)
- Gtf3c5 (general transcription factor IIIC, polypeptide 5)
- Polr1a (polymerase (RNA) I polypeptide A)
- Npm1 (nucleophosmin 1)
- Polr3b (polymerase (RNA) III (DNA directed) polypeptide B)
- Ang6 (angiogenin, ribonuclease A family, member 6)
- Polr1b (polymerase (RNA) I polypeptide B)
- Gtf3c1 (general transcription factor III C 1)
- Mars1 (methionine-tRNA synthetase 1)
- Polr1e (polymerase (RNA) I polypeptide E)
- Spin1 (spindlin 1)
- Nol11 (nucleolar protein 11)
- Macroh2a2 (macroH2A.2 histone)
- Ang2 (angiogenin, ribonuclease A family, member 2)
- Pih1d1 (PIH1 domain containing 1)
- Smarcb1 (SWI/SNF related BAF chromatin remodeling complex subunit B1)
- Crebbp (CREB binding protein)
- Sirt7 (sirtuin 7)
- Dedd (death effector domain-containing)
- Polr1g (RNA polymerase I subunit G)
- Cdkn2a (cyclin dependent kinase inhibitor 2A)
- Taf1b (TATA-box binding protein associated factor, RNA polymerase I, B)
- Smarca4 (SWI/SNF related, matrix associated, actin dependent regulator of chromatin, subfamily a, member 4)
- Pwp1 (PWP1 homolog, endonuclein)
- Cavin1 (caveolae associated 1)
- Gtf3c2 (general transcription factor IIIC, polypeptide 2, beta)
- Ang4 (angiogenin, ribonuclease A family, member 4)
- Macroh2a1 (macroH2A.1 histone)

Exact source: GO:0009303
